Gene set: 15930340-Table2
Species: Homo sapiens
Database: Harmonizome dataset GeneSigDB Published Gene Signatures
Study: PMID:15930340
Link: http://genesigdb.org/genesigdb/signaturedetail.jsp?signatureId=15930340-Table2
Set type: PubMedID
Association: gene-PubMedID associations by PubMedID of publication reporting gene signature
Measurement: association by data aggregation

Genes (12):
CDR2L CDH6 FAM20A NRAD1 WNT7A PTGS1 NPR1 FGFR1 RASGEF1A THRB VGLL1 RNF213
